# MAPK6

Organism: Homo sapiens
Source: miEAA, NPInter precursor

microRNAs (3):
- hsa-mir-107
- hsa-mir-99a
- hsa-mir-421
